Compound: NOVOBIOCIN
Species: Homo sapiens
Database: DGIdb

Targets (5):
- ABCC1 (ATP binding cassette subfamily C member 1 (ABCC1 blood group)): NCI
- HSP90AB1 (heat shock protein 90 alpha family class B member 1): DTC
- MYC (MYC proto-oncogene, bHLH transcription factor): NCI
- HSP90AA1 (heat shock protein 90 alpha family class A member 1): DTC
- TOP2A (DNA topoisomerase II alpha): TTD
